Organism: Homo sapiens
Source: miEAA, miRPathDB GO Biological process mature

microRNAs (17):
hsa-miR-204-5p, hsa-miR-9-5p, hsa-miR-33b-5p, hsa-miR-224-5p, hsa-miR-145-5p, hsa-miR-148a-3p, hsa-miR-206, hsa-miR-143-3p, hsa-miR-140-5p, hsa-miR-29b-3p, hsa-miR-6789-5p, hsa-miR-126-3p, hsa-miR-23a-3p, hsa-miR-17-5p, hsa-miR-21-5p, hsa-miR-26b-5p, hsa-miR-26a-5p

microRNA set: regulation of smooth muscle cell migration
